# N-acylphosphatidylethanolamine metabolic process (GO:0070292)

Organism: Mus musculus
Source: miEAA, GO Annotations indirect mature

microRNAs (9):
mmu-miR-124-3p, mmu-miR-129-5p, mmu-miR-183-5p, mmu-miR-1955-3p, mmu-miR-3065-5p, mmu-miR-3082-5p, mmu-miR-3105-5p, mmu-miR-665-3p, mmu-miR-758-3p
